GUGUGCA
Mus musculus, miEAA, miRBase Seed family mature

microRNAs (4):
mmu-miR-466h-5p, mmu-miR-466j, mmu-miR-466m-5p, mmu-miR-669m-5p
